GO term: nucleoplasmic side of nuclear pore
Species: Mus musculus
Database: Gene Ontology annotations
Description: The side of the nuclear pore complex (NPC) that faces the nucleoplasm.
Identifier: GO:1990875
Synonyms: nucleoplasmic side of NPC; nucleoplasmic side of nuclear pore complex; nucleoplasmic side of nucleopore
Parent terms: is a cellular anatomical structure; part of nuclear pore
Aspect: cellular component
Evidence codes: ISO sequence orthology

Genes annotated directly (1):
- Nup153 (nucleoporin 153): located in, ISO
